# gamma-aminobutyric acid transmembrane transporter activity

Organism: Escherichia coli K-12
Source: Gene Ontology annotations
Aspect: molecular function
Evidence codes: IBA biological aspect of ancestor; IEA electronic annotation; IMP mutant phenotype

Enables the transfer of gamma-aminobutyric acid from one side of a membrane to the other. Gamma-aminobutyric acid is 4-aminobutyrate (GABA).

Genes annotated directly (1):
- gabP (4-aminobutanoate:H(+) symporter): enables, IMP PMID:8297211; IEA; IBA

Identifier: GO:0015185
Synonyms: 4-aminobutanoate transporter activity; 4-aminobutyrate transporter activity; GABA transporter activity
Parent terms: is a amino acid transmembrane transporter activity; is a carboxylic acid transmembrane transporter activity
Child terms with annotated genes: gamma-aminobutyric acid:proton symporter activity (1)
